Organism: Mus musculus
Source: Rat Genome Database disease ontology annotations
Evidence codes: EXP inferred from experiment; IEP expression pattern; IMP mutant phenotype; ISO sequence orthology

Genes annotated directly (52):
- a (nonagouti): EXP from CTD PMID:32937126
- Abcc8 (ATP-binding cassette, sub-family C member 8): ISO PMID:9769320
- Adcyap1 (adenylate cyclase activating polypeptide 1): IMP PMID:14742740
- Akt1 (Akt serine/threonine kinase 1): ISO from CTD PMID:20530298
- Apc (APC, WNT signaling pathway regulator): IMP PMID:17596282
- Ascl1 (achaete-scute family bHLH transcription factor 1): ISO PMID:12555267
- Bax (BCL2-associated X protein): IMP PMID:7569956
- Brca1 (breast cancer 1, early onset): IMP PMID:11889595
- Brd4 (bromodomain containing 4): ISO from CTD PMID:25242322
- Cav1 (caveolin 1, caveolae protein): IMP PMID:12368209
- Ccnb1 (cyclin B1): ISO PMID:19298605
- Ccnd1 (cyclin D1): ISO from CTD PMID:12151359
- Cdc25a (cell division cycle 25A): ISO PMID:17283130
- Cdkn1a (cyclin dependent kinase inhibitor 1A): ISO PMID:23890812
- Cdkn2a (cyclin dependent kinase inhibitor 2A): treatment, ISO PMID:23427405
- Clu (clusterin): ISO PMID:10934144
- Col2a1 (collagen, type II, alpha 1): ISO from CTD PMID:25481498
- Csk (c-src tyrosine kinase): ISO PMID:15961079
- Egfr (epidermal growth factor receptor): ISO PMID:21357274
- Fgf7 (fibroblast growth factor 7): IEP PMID:10338516
- Glp1r (glucagon-like peptide 1 receptor): ISO from CTD PMID:23471186
- Hif1a (hypoxia inducible factor 1, alpha subunit): ISO from CTD PMID:20526721
- Hmox1 (heme oxygenase 1): ISO from CTD PMID:19234301
- Hspb1 (heat shock protein family B (small) member 1): ISO from CTD PMID:20864298
- Ikbkb (inhibitor of kappaB kinase beta): ISO PMID:15939736
- Il13 (interleukin 13): ISO from CTD PMID:19342650
- Il9 (interleukin 9): ISO from CTD PMID:19342650
- Kcnk1 (potassium channel, subfamily K, member 1): ISO from CTD PMID:23291559
- Kdm1a (lysine (K)-specific demethylase 1A): ISO from CTD PMID:22493729
- Ldlr (low density lipoprotein receptor): ISO from CTD PMID:9207284
- Lep (leptin): ISO from CTD PMID:27712037
- Mapk6 (mitogen-activated protein kinase 6): ISO from CTD PMID:22561872
- Mat1a (methionine adenosyltransferase 1A): ISO from CTD PMID:12060674
- Mir340 (microRNA 340): ISO from CTD PMID:25926378
- Mmp1a (matrix metallopeptidase 1a (interstitial collagenase)): ISO PMID:22860019
- Mmp1b (matrix metallopeptidase 1b (interstitial collagenase)): ISO PMID:22860019
- Mmp2 (matrix metallopeptidase 2): ISO PMID:19726059
- Mmp9 (matrix metallopeptidase 9): ISO from CTD PMID:15728660
- Mycn (Mycn proto-oncogene, bHLH transcription factor): ISO from CTD PMID:25174395
- Nfe2l2 (nuclear factor, erythroid derived 2, like 2): ISO from CTD PMID:19234301
- Ogg1 (8-oxoguanine DNA-glycosylase 1): ISO from CTD PMID:19336973
- Pam (peptidylglycine alpha-amidating monooxygenase): ISO PMID:11742033
- Pik3ca (phosphatidylinositol-4,5-bisphosphate 3-kinase catalytic subunit alpha): IMP PMID:22214849; ISO from CTD PMID:22729222
- Prg4 (proteoglycan 4 (megakaryocyte stimulating factor, articular superficial zone protein)): ISO from CTD PMID:10545950
- Ptgs2 (prostaglandin-endoperoxide synthase 2): ISO from CTD PMID:12151359
- Rln3 (relaxin 3): ISO from CTD PMID:16112403
- Tcf7l2 (transcription factor 7 like 2, T cell specific, HMG box): ISO from CTD PMID:21383188
- Tgfb1 (transforming growth factor, beta 1): ISO from CTD PMID:20172950
- Tgfbr2 (transforming growth factor, beta receptor II): ISO PMID:12632524
- Trpv3 (transient receptor potential cation channel, subfamily V, member 3): ISO from CTD PMID:32535744
- Vegfa (vascular endothelial growth factor A): ISO PMID:19623180
- Zfp36 (zinc finger protein 36): ISO from CTD PMID:15944294

Further genes annotated to more specific terms (74):
- Nos3 (nitric oxide synthase 3, endothelial cell)
- Pdgfd (platelet-derived growth factor, D polypeptide)
- Cybb (cytochrome b-245, beta polypeptide)
- Pdgfrb (platelet derived growth factor receptor, beta polypeptide)
- Map3k5 (mitogen-activated protein kinase kinase kinase 5)
- Mapk1 (mitogen-activated protein kinase 1)
- Atp7a (ATPase, copper transporting, alpha polypeptide)
- Mdm2 (MDM2 proto-oncogene)
- Foxo3 (forkhead box O3)
- Stim1 (stromal interaction molecule 1)
- Foxo4 (forkhead box O4)
- Atp2a2 (ATPase, Ca++ transporting, cardiac muscle, slow twitch 2)
- Stat4 (signal transducer and activator of transcription 4)
- Poldip2 (polymerase (DNA-directed), delta interacting protein 2)
- Pten (phosphatase and tensin homolog)
- Zbtb7a (zinc finger and BTB domain containing 7a)
- Gata2 (GATA binding protein 2)
- Mir126b (microRNA 126b)
- Cdk2 (cyclin dependent kinase 2)
- Insr (insulin receptor)
- Axl (AXL receptor tyrosine kinase)
- Serpine1 (serine (or cysteine) peptidase inhibitor, clade E, member 1)
- Pkn1 (protein kinase N1)
- Igf1 (insulin-like growth factor 1)
- Stat3 (signal transducer and activator of transcription 3)
- Erbb4 (erb-b2 receptor tyrosine kinase 4)
- Pin1 (peptidyl-prolyl cis/trans isomerase, NIMA-interacting 1)
- S1pr1 (sphingosine-1-phosphate receptor 1)
- Akt2 (Akt serine/threonine kinase 2)
- Ager (advanced glycosylation end product-specific receptor)
- Parp1 (poly (ADP-ribose) polymerase family, member 1)
- Egr1 (early growth response 1)
- Carmn (cardiac mesoderm enhancer-associated non-coding RNA)
- Npr2 (natriuretic peptide receptor 2)
- Anxa2 (annexin A2)
- Irf8 (interferon regulatory factor 8)
- Klf5 (Kruppel-like transcription factor 5)
- Mmp7 (matrix metallopeptidase 7)
- Pcna (proliferating cell nuclear antigen)
- Selp (selectin, platelet)
- Pdgfra (platelet derived growth factor receptor, alpha polypeptide)
- Icam1 (intercellular adhesion molecule 1)
- Fgf2 (fibroblast growth factor 2)
- Tfpi (tissue factor pathway inhibitor)
- Ptprc (protein tyrosine phosphatase receptor type C)
- Senp1 (SUMO1/sentrin specific peptidase 1)
- Nrp1 (neuropilin 1)
- Fgfr1 (fibroblast growth factor receptor 1)
- Drd4 (dopamine receptor D4)
- Ptk2b (PTK2 protein tyrosine kinase 2 beta)
- Ccr2 (C-C motif chemokine receptor 2)
- Becn1 (beclin 1, autophagy related)
- Pdgfb (platelet derived growth factor subunit B)
- Spon2 (spondin 2, extracellular matrix protein)
- Agt (angiotensinogen)
- Iqgap1 (IQ motif containing GTPase activating protein 1)
- Yy1 (YY1 transcription factor)
- Srsf6 (serine and arginine-rich splicing factor 6)
- Ssh1 (slingshot protein phosphatase 1)
- Lgals3 (lectin, galactose binding, soluble 3)
- Gas6 (growth arrest specific 6)
- Mir125a (microRNA 125a)
- Nqo2 (N-ribosyldihydronicotinamide quinone reductase 2)
- Flt1 (FMS-like tyrosine kinase 1)
- Nrg1 (neuregulin 1)
- Entpd1 (ectonucleoside triphosphate diphosphohydrolase 1)
- F3 (coagulation factor III, tissue factor)
- Timm44 (translocase of inner mitochondrial membrane 44)
- Ece1 (endothelin converting enzyme 1)
- Epc1 (enhancer of polycomb homolog 1)
- Dusp1 (dual specificity phosphatase 1)
- Pak1 (p21 (RAC1) activated kinase 1)
- Myb (Myb proto-oncogene, transcription factor)
- Cx3cr1 (C-X3-C motif chemokine receptor 1)

Disease: Hyperplasia
An increase in the number of cells in a tissue or organ without tumor formation. It differs from HYPERTROPHY, which is an increase in bulk without an increase in the number of cells.
Identifier: DOID:9002221
Synonyms: Hyperplasias
Parent terms: is a Pathologic Processes
Child terms with annotated genes: PINEAL HYPERPLASIA, INSULIN-RESISTANT DIABETES MELLITUS, AND SOMATIC ABNORMALITIES (1); MACROCEPHALY, NEURODEVELOPMENTAL DELAY, LYMPHOID HYPERPLASIA, AND PERSISTENT FETAL HEMOGLOBIN (1); Intimal Hyperplasia (74); Epidermal Hyperplasia (3); Facial Hemihypertrophy (2)
